Agranulocytosis
Homo sapiens, Harmonizome dataset DisGeNET Gene-Disease Associations

Link: https://www.disgenet.org/browser/0/1/0/C0001824
Set type: disease
Association: gene-disease associations curated from genetic association studies
Measurement: genetic association by data aggregation from genome-wide association and other genetic association studies

Genes (51):
MBL2, HLA-B, FMO3, GFI1, TNF, DECR1, NFYB, CRP, NCOA5, NOX3, HLA-DQB1, UNC13D, TCN2, RPL18, ABCB1, KIT, NQO2, ASF1A, ITPA, GSTP1, GADD45B, HSPA1A, TBC1D9, NAT2, NPPC,
CYBB, HLA-DRB1, FCGR3B, HSPA1B, CNP, NUDT15, MPO, HLA-DQA1, HSPA2, HSPA4, CSF3, TET2, RBM45, PAEP, TAFAZZIN, ALDH2, HYOU1, CSF2, SF3B1, CYP2D7, ABO, RPS28, HLA-DQB2, ASPG, TPMT,
GNAO1
